# flap-structured DNA binding

Organism: Mus musculus
Source: Gene Ontology annotations
Aspect: molecular function
Evidence codes: IBA biological aspect of ancestor; IEA electronic annotation; ISO sequence orthology; ISS sequence or structural similarity

Binding to a flap structure in DNA. A DNA flap structure is one in which a single-stranded length of DNA or RNA protrudes from a double-stranded DNA molecule.

Genes annotated directly (1):
- Fan1 (FANCD2/FANCI-associated nuclease 1): enables, ISS; IBA; IEA; ISO

Further genes annotated to more specific terms (1):
Wrn

Identifier: GO:0070336
Parent terms: is a DNA binding
Child terms with annotated genes: 3'-flap-structured DNA binding (1)
